Organism: Homo sapiens
Source: Harmonizome dataset GeneRIF Biological Term Annotations
Set type: biological term
Association: gene-biological term associations from literature-supported statements describing functions of genes
Measurement: association by literature curation

Genes (334):
ABCB1, ABCC1, ABCG2, ABL1, ACKR1, ACKR3, ACTA2, ADAM15, ADAM17, ADAMTS13, ADGRE5, ADIPOQ, ADIPOR1, ADRB3, AGER, AGT, AGTR1, AKR1B1, AKT1, ALDH2, ALOX15, ANGPT2, ANXA1, AOC3, APLN,
APP, APPL1, AQP10, ARHGEF7, AZU1, BCAM, BCL2, BDKRB1, BMP4, BMPER, BST2, CACNA1G, CAV1, CCL11, CCL2, CCL21, CCL5, CCM2, CD14, CD248, CD34, CD36, CD40, CD44, CD59,
CD93, CDH13, CDH5, CHGA, CHRNA7, CHUK, CLDN5, CLEC4M, CMA1, CNR2, COLEC12, CORT, CREG1, CRP, CTNND1, CX3CL1, CX3CR1, CXCL11, CXCL12, CXCL13, CXCL16, CXCL8, CXCR3, CYP24A1, DDAH1,
DICER1, DKK3, DLL4, DNM2, DPP4, DUSP6, ECE1, EDN1, EDNRA, EFNB2, ENG, EPAS1, EPHB2, EPHB4, ESM1, ESR1, ESR2, ESRRB, F11R, F12, F2, F2R, F3, F5, F7,
F8, FAM3A, FAS, FBXW7, FCGR1A, FGB, FGF2, FKBP1B, FLT1, FLT4, GAD2, GCH1, GDF2, GJA4, GNAQ, GNB3, GP1BA, HGF, HIF1A, HLA-A, HMGB1, HMOX1, HOXD10, HSP90AA1, HSPB2,
ICAM1, ICAM4, ICOS, ID1, IFNB1, IFNG, IGF2, IGH, IL10, IL17A, IL18, IL1A, IL1B, IL27, IL3, IL31RA, IL33, IL4, IL6, IL6ST, ILK, INHBA, INS, ITGA3, ITGA4,
ITGA9, ITGAL, ITGAM, ITGB1, ITGB2, ITGB3, JAM2, JAM3, KDR, KIF17, KIFC1, KLF2, KLF4, KLK1, KNG1, KRIT1, L1CAM, LAMA4, LEP, LGALS1, LGALS2, LGALS3, LGALS4, LGALS8, LGALS9,
LIPG, LY96, LYVE1, MAP3K5, MAPK1, MAPK14, MAPK3, MCAM, MDK, MEF2A, MEOX2, MGAT5, MIF, MIR126, MIR146A, MIR21, MIR29A, MMP14, MMP7, MMP9, MVP, NCF1, NES, NEWENTRY, NFATC1,
NFE2L2, NFKB1, NFKBIA, NLRP3, NOD1, NOS1, NOS3, NOX4, NPHS1, NPY, NR1H3, NR3C2, NR4A1, NRP1, NRP2, OLR1, OSM, P2RY2, PANX1, PARD3, PARP1, PDE4A, PDGFB, PDGFRB, PDPN,
PECAM1, PF4, PGF, PIK3CA, PLA2G7, PLAT, PNPLA2, POU2F1, PPARD, PPARG, PPARGC1A, PPBP, PRKCA, PROC, PROCR, PTEN, PTGER4, PTGES3, PTGS2, PTK2, PTX3, PXN, RAC1, RAP1B, RARB,
RBP4, RETN, RHOA, RNF5, ROBO4, ROCK1, RXRA, S100A8, S100A9, S1PR2, S1PR5, SCARB1, SCNN1A, SCUBE1, SCUBE2, SDC4, SELE, SELL, SELP, SELPLG, SEMA7A, SERPINC1, SERPINE1, SERPING1, SHBG,
SHC1, SIGLEC10, SLC29A1, SLC29A2, SOD1, SOD2, SOD3, SP1, SP3, SRC, SREBF2, STAB1, STAT1, STAT3, TAL1, TEAD4, TERT, TFPI, TFRC, TGFB1, TGFBR1, TGFBR2, TGM2, THBD, THBS1,
THBS2, THY1, TIAM1, TLR2, TLR3, TLR4, TLR9, TMIGD2, TNF, TNFRSF11A, TNFSF11, TNFSF14, TNFSF18, TP53, TPST1, TPST2, TREML1, TRPV4, TTPA, TXNRD1, TXNRD2, UTS2R, VASH1, VASH2, VCAM1,
VEGFA, VEGFC, VHL, VIM, VLDLR, VSX1, VWF, WNT2, WNT3A

Set: endothelium
An epithelium of mesodermal origin composed of a single layer of thin flattened cells that lines internal body cavities. (BRENDA Tissue and Enzyme Source Ontology, BTO_0000393)
